Organism: Homo sapiens
Source: Human Phenotype Ontology gene annotations

Genes with this phenotype in their diseases (1):
- GLMN (glomulin): Glomuvenous malformation (ORPHA:83454, very rare)

Further genes annotated to more specific terms (16):
SUFU, CDON, SIX3, NODAL, GAS1, PTCH1, GLI2, DLL1, FOXH1, ZIC2, TGIF1, DISP1, FGFR1, CRIPTO, FGF8, SHH

Phenotype: Abnormal nasal cavity morphology
Abnormality of the nasal cavity (the cavity includes and starts at the nares and reaches all the way through to the and includes the choanae, the posterior nasal apertures).
Identifier: HP:0010640
Synonyms: Abnormality of the nasal cavity
Parent terms: is a Abnormal nasal morphology
Child terms with annotated genes: Abnormality of the midnasal cavity (16)
